schmidt-lanterman incisure
Homo sapiens, Harmonizome dataset COMPARTMENTS Curated Protein Localization Evidence Scores

Regions within compact myelin in which the cytoplasmic faces of the enveloping myelin sheath are not tightly juxtaposed, and include cytoplasm from the cell responsible for making the myelin. Schmidt-Lanterman incisures occur in the compact myelin internode, while lateral loops are analogous structures found in the paranodal region adjacent to the nodes of Ranvier. (Gene Ontology, GO_0043220)

Set type: cellular component
Association: protein-cellular component associations by integrating evidence from manual literature curation
Measurement: association by literature curation

Genes (12):
SIRT2, NCMAP, PTEN, ANXA2, PRKCI, MAG, CLDN5, CDH1, PALS1, MARVELD2, JAM3, MPDZ
